Gene list: PMC4653014-oncotarget-06-20404-s004.xls-Up-regulated In AFAP1-AS1 KD-Unnamed 1
Species: Homo sapiens
Database: Enrichr library Rummagene signatures
Study: PMC4653014
Set type: gene sets mined from supplementary tables of open-access papers
Resource: https://rummagene.com/

Labelled up (99):
- ANXA2 (annexin A2)
- ANXA2P2 (annexin A2 pseudogene 2)
- ANXA5 (annexin A5)
- ARF4 (ARF GTPase 4)
- ARHGDIA (Rho GDP dissociation inhibitor alpha)
- ATIC (5-aminoimidazole-4-carboxamide ribonucleotide formyltransferase/IMP cyclohydrolase)
- ATP5F1A (ATP synthase F1 subunit alpha)
- ATP5F1B (ATP synthase F1 subunit beta)
- CANX (calnexin)
- CAVIN1 (caveolae associated protein 1)
- CBX3 (chromobox 3)
- CCT5 (chaperonin containing TCP1 subunit 5)
- CD63 (CD63 molecule)
- COLGALT1 (collagen beta(1-O)galactosyltransferase 1)
- COMT (catechol-O-methyltransferase)
- COX4I1 (cytochrome c oxidase subunit 4I1)
- CPNE1 (copine 1)
- CPS1 (carbamoyl-phosphate synthase 1)
- CTSD (cathepsin D)
- CYC1 (cytochrome c1)
- DDOST (dolichyl-diphosphooligosaccharide--protein glycosyltransferase non-catalytic subunit)
- DDX3X (DEAD-box helicase 3 X-linked)
- DLD (dihydrolipoamide dehydrogenase)
- ECH1 (enoyl-CoA hydratase 1)
- ECHS1 (enoyl-CoA hydratase, short chain 1)
- ECI1 (enoyl-CoA delta isomerase 1)
- EIF3M (eukaryotic translation initiation factor 3 subunit M)
- ELAVL1 (ELAV like RNA binding protein 1)
- ETFA (electron transfer flavoprotein subunit alpha)
- FAM162A (family with sequence similarity 162 member A)
- FDFT1 (farnesyl-diphosphate farnesyltransferase 1)
- FLNB (filamin B)
- GNG12 (G protein subunit gamma 12)
- H2AC12 (H2A clustered histone 12)
- H2AC21 (H2A clustered histone 21)
- H2AZ2 (H2A.Z variant histone 2)
- HADHA (hydroxyacyl-CoA dehydrogenase trifunctional multienzyme complex subunit alpha)
- HNRNPA0 (heterogeneous nuclear ribonucleoprotein A0)
- HNRNPA3 (heterogeneous nuclear ribonucleoprotein A3)
- HSD17B10 (hydroxysteroid 17-beta dehydrogenase 10)
- HSPD1 (heat shock protein family D (Hsp60) member 1)
- ISG15 (ISG15 ubiquitin like modifier)
- KPNB1 (karyopherin subunit beta 1)
- MACROH2A1 (macroH2A.1 histone)
- MANF (mesencephalic astrocyte derived neurotrophic factor)
- MARCKS (myristoylated alanine rich protein kinase C substrate)
- MATR3 (matrin 3)
- MDH2 (malate dehydrogenase 2)
- MOGS (mannosyl-oligosaccharide glucosidase)
- NCEH1 (neutral cholesterol ester hydrolase 1)
- NONO (non-POU domain containing octamer binding)
- NOP56 (NOP56 ribonucleoprotein)
- OAT (ornithine aminotransferase)
- OLA1 (Obg like ATPase 1)
- PFN1 (profilin 1)
- PGD (phosphogluconate dehydrogenase)
- PHB2 (prohibitin 2)
- PPIB (peptidylprolyl isomerase B)
- PPP2R1A (protein phosphatase 2 scaffold subunit Aalpha)
- PRDX3 (peroxiredoxin 3)
- PRPF8 (pre-mRNA processing factor 8)
- PSMC1 (proteasome 26S subunit, ATPase 1)
- PSMC5 (proteasome 26S subunit, ATPase 5)
- PSMD12 (proteasome 26S subunit, non-ATPase 12)
- PYCR2 (pyrroline-5-carboxylate reductase 2)
- RAB10 (RAB10, member RAS oncogene family)
- RAP1B (RAP1B, member of RAS oncogene family)
- RAP1BL (RAP1B like (pseudogene))
- RBM14 (RNA binding motif protein 14)
- RBM14-RBM4 (RBM14-RBM4 readthrough)
- RBM39 (RNA binding motif protein 39)
- RCC1 (regulator of chromosome condensation 1)
- RPL21 (ribosomal protein L21)
- RPL31 (ribosomal protein L31)
- RPN2 (ribophorin II)
- RTN4 (reticulon 4)
- SF3B1 (splicing factor 3b subunit 1)
- SHMT1 (serine hydroxymethyltransferase 1)
- SHMT2 (serine hydroxymethyltransferase 2)
- SLC1A5 (solute carrier family 1 member 5)
- SLC25A5 (solute carrier family 25 member 5)
- SNRPD2 (small nuclear ribonucleoprotein D2 polypeptide)
- SNRPN (small nuclear ribonucleoprotein polypeptide N)
- SNURF (SNRPN upstream open reading frame)
- SOD2 (superoxide dismutase 2)
- SQSTM1 (sequestosome 1)
- SRPRB (SRP receptor subunit beta)
- SSR1 (signal sequence receptor subunit 1)
- STOML2 (stomatin like 2)
- SUCLG1 (succinate-CoA ligase GDP/ADP-forming subunit alpha)
- TLN1 (talin 1)
- TNPO1 (transportin 1)
- TOMM22 (translocase of outer mitochondrial membrane 22)
- TOMM40 (translocase of outer mitochondrial membrane 40)
- TUBA1C (tubulin alpha 1c)
- TUBB4B (tubulin beta 4B class IVb)
- TXN (thioredoxin)
- VDAC1 (voltage dependent anion channel 1)
- ZNF326 (zinc finger protein 326)
